# PMC5503541-oncotarget-08-38399-s003.docx-1-EVX1 EVX1

Organism: Homo sapiens
Source: Enrichr library Rummagene transcription factors
Set type: gene sets mined from supplementary tables of open-access papers
Resource: https://rummagene.com/

Genes (89):
FAM90A12, FSTL5, HEPH, FBXO2, LRRC75B, FAM90A18, NALF2, GPR63, C1QTNF12, GJB5, GGACT, GREB1, SACK1A, ENTREP2, FOXD1, FAM131C, FAM90A9, FAM90A13, HCN2, PRXL2A, TENT5B, GFRA3, FAM90A24, FAM90A10, GABRQ,
FBLL1, FAIM, GPR158, FKBP10, FAM90A26, FAM90A1, GABRR1, FAM90A14, FTCD, FAM90A20, FAM90A2P, FZD9, FABP1, GRIP1, FBP2, GRID2, GNGT1, EEF2KMT, FSCN1, FAM90A7, HMGCS2, FBXL2, FAM90A8, FAM90A19, FAM178B,
FAM171A2, FAM86B2, GALNT14, FAM86B1, FAH, F12, GALNT15, FAM222A, FOXP2, G0S2, GDPD2, FAM90A17, HOMER2, FAM90A5, GNG4, FAM90A15, FNDC4, FAM90A27P, FUOM, GPR37L1, MACROH2A2, FAM3B, F10, FABP2, GREB1L,
FBXO44, FAM90A22, FAM90A23, BRINP3, GNAI1, FOXL2, FAXC, FAM90A16, F7, GUCY2C, FEV, FAM229B, FBXO27, GRIA3

Study: PMC5503541
